Organism: Homo sapiens
Source: Enrichr library Jensen COMPARTMENTS
Set type: proteins located in a subcellular compartment
Resource: http://compartments.jensenlab.org/

Genes (79):
VPS41 DIPK2A CLTC CHIC2 OCRL COPG2 ADAM10 STK16 COPZ2 RHO SPG21 SLC2A4 CLTA MAP6D1 COPB2 ZDHHC17 ARF1 AP1G2 RAB27B RASSF9 VMA12 ACR STK26 CSPG5 RAB8A
SORT1 SPPL2C COPG1 CNGA2 CFTR NCALD RAB14 IGF2R COPB1 CLTB CNGB1 GJA1 SYNRG PACS1 STEAP2 GNRH1 BACE1 ARCN1 SPPL2A ATP7A CNGA4 AP1S1 AFTPH CLTCL1 TMED10
ZDHHC13 AP2A1 ITM2B PACSIN1 TMED9 COPZ1 PKD1 TMED7 SPPL3 KDELR1 NRGN AP3B2 TGOLN2 SCFD1 TMED2 GPHRB GOPC SLC18A3 LRRK2 RHOQ SCYL1 VMA22 COPE PI4KA NUCB1
HM13 COPA TMED3 TYR

Gene set: Golgi-associated vesicle
